Organism: Homo sapiens
Source: Harmonizome dataset Pathway Commons Protein-Protein Interactions
Set type: interacting protein
Association: protein-protein associations from low-throughput or high-throughput protein-protein interaction data
Measurement: association by data aggregation

Genes (24):
- TJP2 (tight junction protein 2)
- GNAI1 (G protein subunit alpha i1)
- GRK4 (G protein-coupled receptor kinase 4)
- GRK3 (G protein-coupled receptor kinase 3)
- HSPA4 (heat shock protein family A (Hsp70) member 4)
- CORT (cortistatin)
- GRK6 (G protein-coupled receptor kinase 6)
- GRK1 (G protein-coupled receptor kinase 1)
- TJP1 (tight junction protein 1)
- HSPA1B (heat shock protein family A (Hsp70) member 1B)
- PALS2 (protein associated with LIN7 2, MAGUK p55 family member)
- PALS1 (protein associated with LIN7 1, MAGUK p55 family member)
- GOPC (golgi associated PDZ and coiled-coil motif containing)
- TP53 (tumor protein p53)
- MAGI1 (membrane associated guanylate kinase, WW and PDZ domain containing 1)
- SSTR2 (somatostatin receptor 2)
- SST (somatostatin)
- SCRIB (scribble planar cell polarity protein)
- MPDZ (multiple PDZ domain crumbs cell polarity complex component)
- MAGI3 (membrane associated guanylate kinase, WW and PDZ domain containing 3)
- LNX1 (ligand of numb-protein X 1)
- GRK5 (G protein-coupled receptor kinase 5)
- GRK2 (G protein-coupled receptor kinase 2)
- GRK7 (G protein-coupled receptor kinase 7)

Gene list: SSTR3
somatostatin receptor 3. This gene encodes a member of the somatostatin receptor protein family. Somatostatins are peptide hormones that regulate diverse cellular functions such as neurotransmission, cell proliferation, and endocrine signaling as well as inhibiting the release of many hormones and other secretory proteins. Somatostatin has two active forms of 14 and 28 amino acids. The biological effects of somatostatins are mediated by a family of G-protein coupled somatostatin receptors that are expressed in a tissue-specific manner. Somatostatin receptors form homodimers and heterodimers with other members of the superfamily as well as with other G-protein coupled receptors and receptor tyrosine kinases. This protein is functionally coupled to adenylyl cyclase. Alternate splicing results in multiple transcript variants. [provided by RefSeq, Jul 2013] (NCBI Entrez Gene Database, 6753)
Link: http://www.ncbi.nlm.nih.gov/gene/6753
